Organism: Rattus norvegicus
Source: NCI-Nature Pathway Interaction Database, Enrichment Map gene sets
Note: members projected from human orthologs

Genes (41):
Smo, Mtss1, Gnb1, Rab23, Csnk1g3, Csnk1a1, Kif3a, Lgals3, Gnai3, Shh, Gnaz, Csnk1e, Prkaca, Prkcd, Spop, Csnk1d, Gnao1, Rbbp7, Ift88, Csnk1g1, Sufu, Pias1, Gnai1, Gsk3b, Gli1,
Btrc, Csnk1g2, Stk36, Gnai2, Foxa2, Arrb2, Xpo1, Ptch1, Hdac1, Akt1, Hdac2, Sap18, Map2k1, Crebbp, Gli2, Fbxw11

Pathway: Hedgehog signaling events mediated by Gli proteins
